Organism: Homo sapiens
Source: miEAA, NPInter mature

microRNAs (91):
hsa-miR-105-3p, hsa-miR-1261, hsa-miR-1272, hsa-miR-1305, hsa-miR-130a-3p, hsa-miR-1322, hsa-miR-143-3p, hsa-miR-146a-3p, hsa-miR-154-3p, hsa-miR-15a-3p, hsa-miR-15b-3p, hsa-miR-16-1-3p, hsa-miR-181a-3p, hsa-miR-181b-5p, hsa-miR-181c-3p, hsa-miR-181d-5p, hsa-miR-185-3p, hsa-miR-186-3p, hsa-miR-187-3p, hsa-miR-18a-3p, hsa-miR-18b-5p, hsa-miR-195-3p, hsa-miR-196b-3p, hsa-miR-22-3p, hsa-miR-224-3p,
hsa-miR-2277-3p, hsa-miR-23a-3p, hsa-miR-23b-3p, hsa-miR-23c, hsa-miR-299-3p, hsa-miR-29a-5p, hsa-miR-29b-2-5p, hsa-miR-3150a-3p, hsa-miR-3154, hsa-miR-3175, hsa-miR-3179, hsa-miR-3202, hsa-miR-335-3p, hsa-miR-33a-3p, hsa-miR-34c-3p, hsa-miR-376a-3p, hsa-miR-376b-3p, hsa-miR-376c-3p, hsa-miR-382-5p, hsa-miR-409-3p, hsa-miR-424-3p, hsa-miR-4262, hsa-miR-4265, hsa-miR-4272, hsa-miR-4274,
hsa-miR-4296, hsa-miR-4306, hsa-miR-4307, hsa-miR-4322, hsa-miR-4644, hsa-miR-4770, hsa-miR-485-3p, hsa-miR-487a-3p, hsa-miR-491-3p, hsa-miR-493-5p, hsa-miR-497-3p, hsa-miR-498-5p, hsa-miR-499a-3p, hsa-miR-520d-3p, hsa-miR-522-3p, hsa-miR-524-3p, hsa-miR-526b-3p, hsa-miR-542-3p, hsa-miR-543, hsa-miR-548d-3p, hsa-miR-548x-3p, hsa-miR-561-3p, hsa-miR-578, hsa-miR-590-3p, hsa-miR-607,
hsa-miR-6088, hsa-miR-615-3p, hsa-miR-641, hsa-miR-656-3p, hsa-miR-660-5p, hsa-miR-665, hsa-miR-668-3p, hsa-miR-6838-5p, hsa-miR-758-3p, hsa-miR-877-3p, hsa-miR-885-3p, hsa-miR-888-3p, hsa-miR-889-3p, hsa-miR-922, hsa-miR-936, hsa-miR-939-5p

microRNA set: PDIA6
